Organism: Mus musculus (genes given as human orthologs)
Source: Harmonizome dataset Allen Brain Atlas Adult Mouse Brain Tissue Gene Expression Profiles
Set type: tissue
Association: gene-tissue associations by differential expression of gene across tissues
Measurement: gene expression by in situ hybridization

High expression (840):
BCL2L13, MECP2, KDM3B, TSPAN14, CHRNB2, ABCA9, IRAG1, DPY19L2, SLC11A1, BOK, PTGER3, RGS16, C16orf96, HAGH, GPR12, NADK2, PRDM6, NECAP2, C1orf159, ZNF665, NFKB1, TMEM131, PCP4, MB21D2, RAMP3,
USF1, SYNJ2, TP63, OLR1, ADARB1, MYH13, ACTL9, ZNF804A, ELMO1, PDP1, TAFA4, TRIM65, ADAMTS15, IRF8, SYT9, PLCB4, PALM2AKAP2, GABRA4, EPHA2, SENP8, TLCD4, BOD1L1, PRKG2, CLMN, FAM110B,
TMPRSS3, SLCO1B3, MRPL51, ADGRF5, NSMCE2, EXTL3, GCFC2, TTC19, EHBP1, ADARB2, PRKCD, NT5DC3, GRM1, CADM4, RORA, DIXDC1, EML3, SLC35E2B, GABBR2, CAPN10, SOCS6, AFAP1, EML1, AKAP10, SCUBE2,
GLRX2, SECISBP2L, UFL1, PTPN3, RHOU, CCDC136, TEX26, UCHL1, ABHD12B, PRC1, MCU, CTNND1, LHFPL6, GGT7, GFRA4, NDUFA10, MYO5A, PTPN4, BMERB1, SLC24A2, SLC25A37, USP13, WRAP73, RAB37, PPP2R5D,
LEF1, OAZ3, BCOR, GDPD5, GJC1, SH3D19, HEXIM1, MTMR7, TXNRD1, RASGEF1B, KCNC2, KLHL11, VASH2, GBA2, PDZD8, DEPDC5, SHISAL1, CACNA1C, TIAM1, CERCAM, FRYL, IER3, CHRNA4, NSMF, RRP9,
RNF112, SASH1, GTF2IRD1, LRTM2, TMEM258, ORC2, RHOB, LRRTM1, NME6, ADGRA1, GLMN, CDYL, YBEY, FAM20C, ZFAT, ARL5C, RAB4A, NR3C1, XYLT2, VPS50, POR, PLEKHG1, PRSS27, TINF2, TSGA13,
SPTLC2, MGST3, C11orf87, NCAPD3, MAP3K21, ZMAT4, GABRD, SLC44A2, PEAK1, NOPCHAP1, SAMD5, CYP46A1, ERO1B, TSPAN33, SLITRK3, MYO1B, IL15RA, CRYBG1, IFT57, DRD3, SYT7, LSM11, MPHOSPH9, NGF, AMOTL1,
SCN2B, MICAL2, GSS, TNFRSF11A, ZNF266, SHANK3, GDF11, CENPC, ARSA, MEX3C, PCCB, MEGF9, ZCCHC7, ENAH, NTNG1, PPARD, SHC3, CACNB2, NCBP3, MRPS9, ARL14EP, SETD7, OSBPL5, REEP2, TEKT5,
STAG3, RGS8, SCAI, TFEB, TPGS1, ZDHHC22, AGFG1, CPLX1, TSKS, DLGAP4, B4GALT5, EFNA4, MYO5C, IGSF23, SERPINE1, IL1RAP, POLR1E, ACAD11, ZMYND19, RPGR, IL9R, SLC12A8, PSTPIP1, TIMM23, CDKL5,
C8orf76, CLPX, CWH43, SLC26A3, RHOBTB3, ZSWIM2, VANGL1, HLF, IYD, NRL, DNAI1, GALNT17, PDCD1, TRIM36, CHML, RELL1, SFTPD, MIF4GD, GCKR, STOML3, AP4B1, BCL2L14, SAFB2, CACNA1G, TCF7L1,
COL6A6, KCNJ9, CNKSR3, STRBP, RBPJL, ANGPTL2, MORN5, AGPAT5, ADAMTS19, SACK1G, ENDOU, NRIP3, NCAPG, RTTN, FADS6, MINDY2, SYTL3, GCDH, ACKR3, PCDHGA11, TNNT1, DDAH1, TDP1, SDK2, NFE2L3,
SLC10A1, ATXN7L2, ATP5F1D, KLHDC9, MRPS28, SLFN12L, TMEM102, ZKSCAN3, CHST2, WNK2, ATP2A2, CACNG5, NOL9, C1QTNF12, APBB2, INPP5A, IRS2, GABRB2, BTBD2, NPB, FHDC1, CIT, BICDL1, GRK3, PLEC,
DCLK2, AVPI1, CTNNBIP1, C4orf51, BUD23, CDAN1, SPTAN1, NIN, DHX35, F2R, WFDC9, PKD2, FN3K, TAF1, SMAD1, NGRN, SPICE1, VIPR2, NUP37, SNAPC5, RRAS, TIPARP, HR, ANKRD34C, NHERF1,
RBM48, OPN3, RIMOC1, CTHRC1, TTC5, GTSF1, FAR2, ADRB1, SERGEF, GRID2IP, ESYT2, HPX, TBC1D2B, KRT18, DNAAF19, USP48, TSG101, PYGM, VAC14, NCF1, FRAS1, TCF7L2, INPP5D, COLGALT2, NUP85,
UGT2B17, RIMS3, TRIM39, ZNF35, MIEF2, KLRG2, TTLL7, LCP2, UBE2U, ARSJ, NEK1, MAP3K5, PLIN1, GPR107, HRH3, COX7A1, MRPL49, FEZ2, CD8B, RAI1, CDKL1, SPON1, ABCD1, GPR4, ARHGEF2,
ARHGAP44, ZAP70, HS6ST1, LAMP2, LRRC7, TAF2, CPSF3, CEND1, DUSP22, CXorf65, GATA5, SPATS1, LYPD6, ADAM11, PPP4R4, NUDT1, PARP1, MGST2, RCSD1, ALDH3B1, CENPP, ZC4H2, SOX21, MRGBP, ZSCAN5B,
RAB3C, MLF2, PAXX, TENT4B, L1CAM, KITLG, ZNF513, AKAP13, RAD23A, FAM228B, ATP11C, PRPF8, HOMER2, SPAM1, GBE1, NOG, SPOCK3, ARL3, CPA2, CIMAP2, RAP1GAP, NDRG4, ANAPC7, EVA1B, HSF2BP,
POLR1F, DLST, LENG9, PHKA2, GZMK, SLITRK6, HMMR, OCIAD2, ARID5A, RORB, TMEM164, ADAMDEC1, MRPL3, FSAF1, IGF1R, ALX4, NCAPH, P2RX4, NIPSNAP2, KAT14, SLC29A1, F13B, SPOCK1, RMI1, KNTC1,
ITGA7, PPIE, CD93, TANC1, PXMP4, WDR37, SFMBT2, AQP2, SEPTIN10, SLC22A2, TSPAN9, DHX33, RFT1, MANBA, PRKCH, UNC5C, LMNTD2, NUDT13, RGP1, VIRMA, UBE3D, CLVS1, CTRC, CPNE3, UNC45B,
HSPH1, MALSU1, ORC4, ZNF235, FOXH1, DGKI, SNX29, FLNB, CTNNB1, SACK1C, CGAS, TPPP2, PRODH2, GNGT2, AEBP2, RBMS1, LOXL4, SLC66A1, OGFRL1, TBC1D25, BLZF1, RBFOX1, VWC2L, RGS7BP, ABCC5,
CLMB, RNF220, NECAB3, TRMT10C, SLC1A1, PHACTR4, INPP4B, UBR7, OR4C45, CAVIN4, KHDC4, CYP27B1, RABEPK, RMDN2, TMEM167B, REV1, UGT2A1, SPTBN1, CORO1B, FSCN1, RAP1GDS1, LRRN2, TRMT10B, SPATA21, FHIP2B,
AXDND1, AKR1E2, HDAC5, CLDND2, TSSK1B, MLEC, FGD3, FBXO9, SLC24A3, PTF1A, ABCA13, SOCS2, ZFAND1, CARF, CCDC134, KCNQ3, NDUFS4, SPIRE2, DDX41, SAYSD1, PPP1R9B, EPN3, RASSF3, OR10J5, CATSPERZ,
KCNA4, COMT, TNC, DESI2, FABP4, ITGB3, SPNS3, SIAH1, ATP6AP2, PRPF38A, SKIC3, RAD54L2, IAH1, SLC37A4, CLDN22, EPHA8, RIMS2, MS4A2, ANAPC1, PEPD, ARV1, TM9SF3, TMEM163, OR6N1, C11orf52,
YTHDC2, CDNF, TMEM150A, TRADD, BLTP3B, ATP10A, OSBPL3, PNPLA3, FEN1, DNAJC6, PALS2, GALNT9, CHRNE, GADL1, CLMP, EME1, COXFA4L2, RGS7, TDP2, ARL14EPL, GALK2, BPIFB3, FES, MAN2C1, LY6D,
CLASP2, SORBS1, CTIF, SEMA6A, TXK, RNF145, NLRP2, PAQR8, CHFR, DUSP12, CLCA2, RAB23, GDNF, CNTN4, KCNIP4, ISG20, RNF6, OR52B4, PHACTR2, ZNF704, MEF2A, UNC45A, ZIC5, RAB11A, MTRF1L,
LENG1, GRIN2B, WNT3, LTB, TSPAN4, VWC2, SYDE1, TEDC2, ZBTB43, NCOA1, SYCP1, PSMC3, ACOT13, SH2D6, IFITM5, GHDC, CD47, LPAR3, PALLD, RANBP6, NEUROG3, CCND2, NFAM1, GEMIN8, LHPP,
ENTREP1, SPRYD7, CTSF, ERC1, WNT4, CITED2, RHBDL2, TMPRSS15, TP53INP2, TLN2, NMNAT2, UNKL, ZSCAN21, DAGLA, NCEH1, MCCC2, NTMT1, TMEM41A, HDAC9, ATF4, PEX2, THY1, CBX4, FZD10, SLC23A2,
HYCC1, GAST, GLRX, PLEKHD1, ASAP2, XAF1, UCN, FABP1, HTT, SLC36A2, PYGL, ECM1, TIMMDC1, RWDD3, PAX1, TRNP1, SLC66A2, C9orf152, ATOSB, RASSF10, SEMA4B, GPR153, CCM2, PTPRJ, ARID5B,
KPNA6, TBK1, PRDM15, PRDX4, RDH16, DPP9, UNC119B, PRKD1, BHLHE23, OR56A3, PHTF1, PREP, LOXL3, CACNB4, WDR91, IRX4, THSD7A, SH3BP4, NPM2, PFN3, SERBP1, C1orf174, PKD1L1, TRIM54, MEDAG,
RSRC1, GALR2, SNX7, R3HCC1L, ZBTB38, SELENOW, MTERF1, AP5B1, CDC42SE1, ABCA3, ZFAND6, ADAMTS17, IQCJ, SEPTIN7, FDXR, SIRT7, CHAF1A, MAP3K9, STAR, DYNC2I1, RELA, BICDL2, NEUROG1, FOXM1, GADD45B,
KCNJ12, CKAP4, ATG4A, SKA2, NARF, MRGPRD, ZNF524, YWHAH, PHAX, FMN1, PPP2R2D, TP73, SGF29, STX5, PCDHGC3, AGMO, WNT5B, WDR44, APH1A, LOC152586, CDK2, LYPLA2, S100A4, TRIP13, KCTD2,
NVL, SHISA9, PPP4R1, C6orf120, TMEM169, MOB1A, DUOX1, PKP2, BCL7C, SUPT4H1, DIO2, TECTA, ACER3, OR51I1, HOXB4, CST8, CPE, RCAN2, ADNP2, LPCAT1, CNOT11, SERPINA7, WDR5B, BICRA, TNFRSF17,
CAMK1D, OXSR1, MADD, NAA40, CUX2, CFAP221, TTF2, KNDC1, TRPM2, BPIFA1, LRRC59, CACNG2, FUNDC2, SCAMP2, GRM4, PCDHB8, KCNC1, VCF1, PMVK, CDKN1B, SPA17, STOX2, USP15, ANKRD27, MED17,
PHAF1, XPNPEP2, CHEK2, LAPTM4A, DNAJC13, TRPS1, SLCO2A1, FNDC4, GPAT2, DUSP19, SLC25A21, GRB14, CCDC63, CLEC4M, SLC45A1

Low expression (572):
STOM, ACRV1, ESYT3, RAPGEF4, LAIR1, VANGL2, ERP29, UGT3A1, EPB41L1, TSN, ANTXR1, TAP2, TADA2A, AKR1B1, EDDM3B, MMP8, CCS, CRIPTO, CNR1, SRGAP3, PIK3C2A, ATP6V0A4, CROCC, IL1RAPL2, GREB1L,
TMEM109, PARM1, PID1, PRR9, RGS10, SYCE1, RPS12, BOC, SLC35D1, DGKB, MRGPRX3, EML5, STXBP5L, STX1B, GRXCR2, PRR23A, ACTR3, CBLC, GMDS, FREM2, FOSL1, SSBP3, ERAP1, ARHGAP33, ENGASE,
SERP1, PABPC4, EID2B, HEMGN, CTDSPL, AFDN, PGRMC2, C1orf21, MKRN1, GCNT2, FAM124B, PGC, LMAN2L, SSH2, CPA1, STAT4, TERB2, CYGB, SSBP2, SNX5, HOXA6, COL6A1, FIGNL1, CLEC1B, SCGB3A1,
TTLL3, NYNRIN, TRPC5, SYN3, ASPHD2, CYB561A3, UTRN, AQR, FBN1, GALNT2, HPS4, RPS10, GRXCR1, PFKFB3, RHOQ, ZNF474, RNPS1, WDR25, HSPA14, GPR85, TTLL4, PEX11B, GOLGA7B, RYR2, FGD6,
CADM1, ATP8A1, NNMT, METTL3, NGEF, CDKL4, ZMIZ1, XBP1, SCG3, CADPS2, PPIL1, B3GALT1, RNF139, NEURL1, KLHL31, GLYCTK, DGKD, AP3B1, IDO1, NDST4, SLC47A1, CTSS, SPATA13, GAD2, MAN1A1,
PSD, XKR8, HCN1, GORASP1, STX19, DDX6, SFRP1, PRSS22, RADIL, RHBDL3, DLG1, ZNF623, PAX9, USB1, ARHGAP26, CHMP2A, CCR8, IQSEC3, MLC1, NEU2, PALS1, GATA4, COL9A2, NDUFAF2, TRIQK,
SMG5, CNRIP1, PIGV, PPP1R9A, GK, CUL4B, ISY1-RAB43, PLCB3, PRPF38B, SPNS2, FTH1, WASHC1, ERBB4, GSE1, GAD1, IFIT1, TRAPPC3L, IDS, PLA1A, NTN1, RAB3B, SLC44A4, ERCC6L, BMPR2, SH2D7,
LAMP5, SLC24A4, RPS19, FXYD1, STX12, HM13, FXYD6, TFAP2B, RBBP8, LCTL, C12orf43, ANKAR, SCML4, GTF2H2, FAM184A, TRIR, GGA2, VPS26B, GABRA6, URGCP, GUCY2C, INTS8, ASPM, CHST15, PHC2,
PSMB6, PTGR1, MAST2, ATL2, RCOR2, C1GALT1, ABHD14A, DHH, RPN1, ATP13A3, MACO1, ZEB2, KICS2, PGRMC1, FADS1, WDR12, MEST, GBP2, KL, CSK, PRSS42P, DOC2A, NSDHL, NFIL3, EPHX1,
DNAJC9, GCK, TMEM69, MAP4K1, SURF4, SLC35G1, TAS2R7, STAC2, BPIFA3, TMEM44, SERPINI1, SLC22A25, CRH, TSPYL5, LAYN, PHYHIPL, PENK, SLC26A8, LTC4S, SPEF2, PKIG, MAP2K1, ACTL6B, CMTM7, HTR2B,
AURKAIP1, ANKRD6, CHRNA5, KRT34, SLAMF9, SMYD3, SYN2, NID1, CCNB2, FOSL2, CACNA1E, FDFT1, SH3RF3, IL1R2, AMER3, DAB1, NPFF, CYP24A1, LHX4, PAK6, GLG1, LRRC58, ITFG1, SGSM2, ASB9,
KIT, ATF3, MAML3, TMEM117, SMAGP, SOCS5, GALNT1, C1orf115, DIP2C, SBDS, BCR, HSPB2, ZBTB7C, GIPC2, NAT8, PKD1L2, ARNT2, STK40, SLC32A1, NUP93, CD79A, COL6A2, RIMKLB, TBX10, PSME1,
GCA, NATD1, NUCB1, PRKACB, CCL22, CLU, RPS7, ANKRD35, CMIP, CTBP2, DET1, LDLRAD4, INSL5, TFRC, PCSK1N, SYT17, SLC22A17, PRDM16, ACAT2, ADGRA3, ABI2, YIPF7, REX1BD, MCEMP1, YTHDF2,
PDIA3, CLDN6, NAGK, DTNBP1, EEF1D, RFXANK, ZG16, LIG4, DNASE2, PIGF, DNAJC17, CDKN2C, KPLCE, CCDC154, ADD2, ALDH4A1, PDE1C, PELI3, PTK7, HPCAL1, SLC51A, RSU1, GTF2A2, PRMT9, TMEM219,
FGF6, GNPDA2, HEATR6, ORMDL3, KIF23, TMEM91, CIMAP1C, KCNA3, CHRNA7, RNASE2, STAG1, RFTN1, MAP2K2, ARG1, SALL3, XKR7, SLC9A6, KLHDC8B, GARIN5A, PLCB1, MTSS2, THUMPD2, PCDHB3, ALS2, CRHR1,
COL19A1, CELSR3, TRIML1, UBR1, OR52J3, SORL1, RPL37A, CLDND1, FANCG, CYTL1, PIM2, HSD17B14, NMUR2, PPP1R3B, TOMM70, IQCB1, SMURF2, MBOAT7, FAM209B, COA4, STARD3NL, PRKAA2, C1QTNF3, PTPDC1, ZBTB39,
LAMTOR1, FNDC11, ZNF697, TMEM97, NCAM2, PRSS12, SUOX, EPPIN, KCNC4, FOXD1, NIPAL1, BTRC, TERB1, OXA1L, TTC16, SAMSN1, KCNT1, ETAA1, CCSER1, STARD7, AP1G2, FHAD1, NDNF, SNRNP27, PCDHA2,
DTWD1, AGPAT4, ANKRD28, GFRA2, MEX3A, HEATR5A, PITHD1, NEGR1, TMEM131L, DLG2, PCDH17, ACER1, SUPT6H, RHBDF1, ABHD11, HOXC5, PFKFB4, CTSK, LEFTY2, RPS27A, PNMA8B, PLD3, ROGDI, DRC1, ARMH1,
ZDHHC13, TIMM8B, ETFB, SIM1, TMEM68, CCDC138, LSMEM1, VAV2, ABTB2, NDST3, RCL1, PROK2, ATF5, SF3A1, NUDT17, CFAP97, CUL7, SLC67A2, DHRS7, ODAD3, CHERP, GADD45A, DKK3, OR5J2, CXCL10,
TRERF1, GPM6A, DKKL1, MCHR1, GSDMA, TMEM53, DNAL1, DDIT4L, CSHL1, KRT84, DOK1, BIK, HUNK, COX4I2, PCGF1, ELFN1, TESK1, XPR1, UTP18, RWDD2A, PRDM14, FAM171A1, DNTTIP2, ADAM2, SLC9A9,
IL2RB, BTG1, EFCAB11, ADGRL2, REV3L, MSMO1, PPP1R7, S100A10, CPNE6, ISLR, RELN, ITPRIP, IRGM, WASF1, LCLAT1, GMIP, PRMT2, PSMD12, NETO1, LMNA, FASN, IGF2R, NEK7, YBX2, PELI1,
ACTN1, ZNF711, SYCE3, CHRNA1, GPRIN1, CYP2C8, DRC10, DDAH2, SQLE, LRPAP1, NSMCE1, RPS2, PIK3IP1, ABCA12, FBXL19, MTHFD2, CPLANE1, IKZF2, ADCYAP1R1, SLC6A14, ZMYM3, IGFBPL1, DBT, PPM1D, CLIP4,
B3GNT2, SLITRK4, ARHGAP17, LIFR, SYBU, GABRG1, SDHA, TRIM66, PFDN4, PDIA4, ALCAM, CD164, FEM1B, FNDC8, GMFB, GORASP2, MRPS6, ILKAP, DNAAF6, RAMP2, NUMBL, SYNE2

Gene list: Posterior complex of the thalamus
